# oviduct epithelium development

Organism: Macaca mulatta
Source: Gene Ontology annotations
Aspect: biological process
Evidence codes: IEA electronic annotation

The progression of the oviduct epithelium over time from its initial formation to the mature structure. An oviduct is a tube through which an ova passes from the ovary to the uterus, or from the ovary to the outside of the organism. The oviduct epithelium is the specialized epithelium that lines the oviduct.

Genes annotated directly (1):
- LHX1 (LIM homeobox 1): involved in, IEA

Identifier: GO:0035846
Parent terms: is a developmental process involved in reproduction; is a epithelium development; part of oviduct development
Child terms with annotated genes: uterine epithelium development (1)
